Organism: Sus scrofa
Source: Gene Ontology annotations
Aspect: biological process
Evidence codes: IBA biological aspect of ancestor

Genes annotated directly (1):
- KIF1C (kinesin family member 1C): involved in, IBA

GO term: retrograde neuronal dense core vesicle transport
The directed movement of neuronal dense core vesicles along axonal microtubules towards the cell body.
Identifier: GO:1990049
Synonyms: retrograde dense core granule trafficking; retrograde dense core granule transport
Parent terms: is a retrograde axonal transport; is a vesicle transport along microtubule; is a dense core granule cytoskeletal transport
